# POU1F1 (POU class 1 homeobox 1)

Organism: Homo sapiens
Source: ChEA3 tissue library, muscle
Content: genes co-expressed with the factor in samples of this tissue

Co-expressed genes (300):
AKAP7 UBE2D1 PHYH RNF128 EBAG9 COQ2 LSMEM1 C11orf71 CLYBL SUCLA2 PLAAT1 TRMT1L GID4 SPRYD7 RP11-730A19.9 DDO TMEM233 SUCLG2 EIF4E3 KCMF1 OSBPL1A FAM78B NIPSNAP3B ATPAF1 ACADM
PDHX AK3 HCCS POPDC3 GRSF1 CNGA1 RWDD2B SLC25A30 RP11-320L11.2 ASB12 NIPSNAP2 COQ3 FAM47E-STBD1 DUSP28 ST3GAL3 TAPT1 SEPHS1P6 FBXL17 CMBL LYSMD2 GOT2 PPP3CB IMPA2 TMEM143 FAM220A
AKTIP ATF1 XTBD1 LRRC20 HIBADH SRRD SMCO1 NKAIN1 DBNDD2 DLD TM6SF1 WWP1 UBE2B CNBD2 ACTA1 ANKRD46 FDX1 LTAP1 RWDD4 PSTPIP2 CD38 SDHD PPTC7 KRT8P12 KCNS3
PTPN20 UBE2D4 CHCHD4 MAF1 CAB39 COA8 ATP6V1E2 YIPF7 CKM PPP1R3D CUL2 LIPT2 SETD3 CDNF PCMT1 MTERF3 PPID CUTC PHKB SLC25A12 GFM1 CCDC43 TAL2 SAMM50 CACNG6
TCAIM TMEM38A MYOZ3 SLC25A46 CIMIP2B SCRN3 STRADB RPP25L MRPL16 E2F6 PNPLA4 FASTKD5 DUSP13B EPM2A ENSA TMEM52 GKAP1 NAA30 KPNA3 FOXO4 CTXN3 DCUN1D2 ACAT1 SCN1B FKBP3
ILRUN PHKA1 CCDC69 RTN4IP1 ACYP2 AGMAT PPM1J CLIC5 ZMYND12 RAB10 EIF3J HADH C22orf39 OR7E47P ACADSB PRKN DUSP26 RNF157 BTBD1 FBXO6 UQCRFS1 HOXC10 CHCHD3 ATP23 DUSP3
PDCD2L ST6GALNAC2 COQ10A DEXI LMO1 UBL4A HJV TMOD4 ETFRF1 MTRR AIMP2 HOXA10 HOXC9 KBTBD4 DHRS7C FECH COQ9 SMDT1 GNPAT RP11-472B18.1 UBE2QL1 PRSS56 NDUFA5 PGM1 MYORG
GYG1 DNASE1L1 UQCC1 COQ6 PLPP7 TMEM11 NFS1 STAU2 NKIRAS1 SLAIN2 NMNAT3 METTL21EP PTGES3L SHISA4 PPM1B FBP2 FHL3 BTBD6 ACADL MAOB SYPL1 RP11-178C3.1 VDAC3 SNAPIN SIRT5
ADSS1 CHRNA10 SCN4B PPP6C COQ7 POLR3GL ALDH5A1 ENO3 EMC4 UBAC1 UBE2G1 MB CDC37L1 FUNDC2 GTF3C6 DYNLL2 RPUSD4 DDX59 SLC25A11 KBTBD13 COX10 DNASE2B PIP4K2B QDPR LYRM7
CACNG1 ASB4 AP3S2 ASB8 LRRC37A7P ZNF784 GPN3 ANKRD40 ESRRA C3orf18 PTGR2 FITM1 FXYD1 ISCA1 FAM50B KCNA7 ENDOG CUL4A TIMM21 RSAD1 MRPS18B PET117 RDH14 FXN CFAP46
NT5C3A GAMT UCP3 CUL3 LYRM9 TRIM50 RPL3L SLC24A3 SDHB PEBP4 NDUFAF6 RAB4A MACROD1 PLPBP NGRN NGLY1 GMPR NRG4 ACADS DNAJA3 NUDT8 PEX11A PGPEP1L CBLL1 HIBCH
PKIA OXR1 ACAD8 KCNJ12 NT5M GHITM TADA2B RPP14 NRDC ZNF25 LINGO4 MRPS27 KAT2B MMUT PREP RP11-420K14.1 FBXO45 DCAF6 TACO1 SIRT4 OSBPL11 PPP1R1A MKKS ANKRD23 NXPE3
